# SMC3

Organism: Homo sapiens
Source: miEAA, TransmiR Transcription factors precursor

microRNAs (473):
hsa-mir-1234, hsa-mir-6797, hsa-mir-6879, hsa-mir-4424, hsa-mir-9899, hsa-mir-3666, hsa-mir-1180, hsa-mir-569, hsa-mir-5584, hsa-mir-4479, hsa-mir-11401, hsa-mir-4525, hsa-mir-4740, hsa-mir-7151, hsa-mir-4254, hsa-mir-6860, hsa-mir-125b-1, hsa-mir-4771-2, hsa-mir-4301, hsa-mir-6806, hsa-mir-8077, hsa-mir-4721, hsa-mir-625, hsa-mir-4739, hsa-mir-3158-2,
hsa-mir-7111, hsa-mir-1227, hsa-mir-3179-2, hsa-mir-6731, hsa-mir-4478, hsa-mir-6798, hsa-mir-10396a, hsa-mir-181c, hsa-mir-139, hsa-mir-5091, hsa-mir-1908, hsa-mir-345, hsa-mir-7157, hsa-mir-4505, hsa-mir-938, hsa-mir-4500, hsa-mir-608, hsa-mir-185, hsa-mir-2278, hsa-mir-6787, hsa-mir-132, hsa-mir-1228, hsa-mir-675, hsa-mir-759, hsa-mir-12136,
hsa-mir-10398, hsa-mir-4267, hsa-mir-548f-1, hsa-mir-548u, hsa-mir-365a, hsa-mir-4421, hsa-mir-3671, hsa-mir-375, hsa-mir-4677, hsa-mir-621, hsa-mir-4323, hsa-mir-1301, hsa-mir-638, hsa-mir-330, hsa-mir-320b-2, hsa-mir-6781, hsa-mir-6769a, hsa-mir-7974, hsa-mir-5008, hsa-mir-1303, hsa-mir-92b, hsa-mir-449a, hsa-mir-4470, hsa-mir-4506, hsa-mir-3615,
hsa-mir-6887, hsa-mir-150, hsa-mir-6773, hsa-mir-5787, hsa-mir-6820, hsa-mir-6813, hsa-mir-4698, hsa-mir-3179-4, hsa-mir-3180-5, hsa-mir-6070, hsa-mir-4663, hsa-mir-4669, hsa-mir-4706, hsa-mir-548v, hsa-mir-20a, hsa-mir-218-1, hsa-mir-6872, hsa-mir-4794, hsa-mir-4536-2, hsa-mir-1267, hsa-mir-9900, hsa-mir-1469, hsa-mir-6871, hsa-mir-1244-1, hsa-mir-4473,
hsa-mir-484, hsa-mir-6814, hsa-mir-4639, hsa-mir-1224, hsa-mir-195, hsa-mir-7-3, hsa-mir-1273c, hsa-mir-3189, hsa-mir-125b-2, hsa-mir-6844, hsa-mir-3137, hsa-mir-617, hsa-mir-100, hsa-mir-607, hsa-mir-449b, hsa-mir-6500, hsa-mir-7847, hsa-mir-770, hsa-mir-3925, hsa-mir-1287, hsa-mir-6889, hsa-mir-6888, hsa-mir-4251, hsa-mir-548x-2, hsa-mir-3146,
hsa-mir-4783, hsa-let-7a-2, hsa-mir-7152, hsa-mir-3663, hsa-mir-9-3, hsa-mir-1537, hsa-mir-4474, hsa-mir-3155b, hsa-mir-769, hsa-mir-12114, hsa-mir-218-2, hsa-mir-7843, hsa-mir-5708, hsa-mir-3164, hsa-mir-548aa-2, hsa-mir-6772, hsa-mir-1243, hsa-mir-559, hsa-mir-4687, hsa-mir-1302-3, hsa-mir-5571, hsa-mir-3960, hsa-mir-3939, hsa-mir-138-1, hsa-mir-578,
hsa-mir-147b, hsa-mir-4695, hsa-mir-342, hsa-mir-4731, hsa-mir-19b-1, hsa-mir-137, hsa-mir-1237, hsa-mir-4722, hsa-mir-335, hsa-mir-3194, hsa-mir-7977, hsa-mir-1302-5, hsa-mir-3177, hsa-mir-4450, hsa-mir-561, hsa-mir-6819, hsa-mir-146b, hsa-mir-455, hsa-mir-548b, hsa-mir-4260, hsa-mir-6881, hsa-mir-6815, hsa-mir-6080, hsa-mir-1284, hsa-mir-8070,
hsa-mir-548ay, hsa-mir-3657, hsa-mir-4768, hsa-mir-548n, hsa-mir-3125, hsa-mir-939, hsa-mir-4667, hsa-mir-6882, hsa-mir-10393, hsa-mir-5047, hsa-mir-8078, hsa-mir-3188, hsa-mir-6880, hsa-mir-6862-1, hsa-mir-628, hsa-mir-6843, hsa-mir-4645, hsa-mir-6892, hsa-mir-6737, hsa-mir-1286, hsa-mir-7855, hsa-mir-499a, hsa-mir-6838, hsa-mir-6874, hsa-mir-449c,
hsa-mir-6829, hsa-mir-3128, hsa-mir-6516, hsa-mir-6125, hsa-mir-4324, hsa-mir-942, hsa-mir-6740, hsa-mir-3130-2, hsa-mir-2682, hsa-mir-3183, hsa-mir-4485, hsa-mir-3529, hsa-mir-3686, hsa-mir-12124, hsa-mir-4652, hsa-mir-18a, hsa-mir-3648-2, hsa-mir-3120, hsa-mir-3124, hsa-mir-6084, hsa-mir-4672, hsa-mir-4316, hsa-mir-4481, hsa-mir-6751, hsa-mir-6824,
hsa-mir-6748, hsa-mir-4642, hsa-mir-661, hsa-mir-2277, hsa-mir-6784, hsa-mir-5704, hsa-mir-10a, hsa-let-7i, hsa-mir-4521, hsa-mir-551a, hsa-mir-5092, hsa-mir-187, hsa-mir-4671, hsa-mir-3157, hsa-mir-129-1, hsa-mir-3116-2, hsa-mir-1293, hsa-mir-5591, hsa-mir-4724, hsa-mir-6739, hsa-mir-6849, hsa-mir-3196, hsa-mir-4447, hsa-mir-34a, hsa-mir-9898,
hsa-mir-568, hsa-mir-614, hsa-mir-6884, hsa-mir-7150, hsa-mir-4793, hsa-mir-9-2, hsa-mir-8055, hsa-mir-26b, hsa-mir-548d-2, hsa-mir-4274, hsa-mir-1200, hsa-mir-199a-1, hsa-mir-4681, hsa-mir-648, hsa-mir-6867, hsa-mir-19a, hsa-mir-10525, hsa-mir-6794, hsa-mir-548c, hsa-mir-6774, hsa-mir-11399, hsa-mir-6802, hsa-mir-4640, hsa-mir-586, hsa-mir-1238,
hsa-mir-6753, hsa-mir-3126, hsa-mir-140, hsa-mir-12122, hsa-mir-8067, hsa-mir-4287, hsa-mir-222, hsa-mir-873, hsa-mir-3179-3, hsa-mir-4527, hsa-mir-3179-1, hsa-mir-192, hsa-let-7c, hsa-mir-6842, hsa-mir-3678, hsa-mir-190a, hsa-mir-4798, hsa-mir-6129, hsa-mir-7109, hsa-mir-7976, hsa-mir-196a-2, hsa-mir-548ac, hsa-mir-7153, hsa-mir-4664, hsa-mir-5190,
hsa-mir-193b, hsa-mir-6870, hsa-mir-6757, hsa-mir-6791, hsa-mir-4489, hsa-mir-6508, hsa-mir-29c, hsa-mir-521-1, hsa-mir-5009, hsa-mir-4741, hsa-mir-583, hsa-mir-6716, hsa-mir-3922, hsa-mir-6845, hsa-mir-611, hsa-mir-7155, hsa-mir-6782, hsa-mir-5188, hsa-mir-6827, hsa-mir-4712, hsa-mir-4648, hsa-mir-148b, hsa-mir-6823, hsa-mir-548o-2, hsa-mir-6862-2,
hsa-mir-6804, hsa-mir-3148, hsa-mir-9986, hsa-mir-4322, hsa-mir-6745, hsa-mir-575, hsa-mir-4729, hsa-mir-22, hsa-mir-1271, hsa-mir-4647, hsa-mir-6789, hsa-mir-1290, hsa-mir-5094, hsa-mir-548aq, hsa-mir-101-1, hsa-mir-1225, hsa-mir-483, hsa-mir-604, hsa-mir-2861, hsa-mir-4530, hsa-mir-4748, hsa-mir-3972, hsa-mir-141, hsa-mir-3115, hsa-mir-874,
hsa-mir-581, hsa-mir-181d, hsa-mir-6818, hsa-mir-4666a, hsa-mir-3170, hsa-mir-17, hsa-mir-6817, hsa-mir-3167, hsa-mir-31, hsa-mir-6886, hsa-mir-4526, hsa-mir-153-1, hsa-mir-221, hsa-mir-29b-2, hsa-mir-6876, hsa-mir-5587, hsa-mir-15a, hsa-mir-548h-5, hsa-mir-522, hsa-mir-3175, hsa-mir-3613, hsa-mir-4743, hsa-mir-4448, hsa-mir-4258, hsa-mir-7158,
hsa-mir-196b, hsa-mir-6068, hsa-mir-3064, hsa-mir-6841, hsa-mir-3122, hsa-mir-6075, hsa-mir-6506, hsa-mir-548ah, hsa-mir-4764, hsa-mir-6848, hsa-mir-497, hsa-mir-3155a, hsa-mir-8075, hsa-mir-5689, hsa-mir-1199, hsa-mir-3684, hsa-mir-200c, hsa-mir-4528, hsa-mir-194-2, hsa-mir-3127, hsa-mir-4714, hsa-mir-6771, hsa-mir-99a, hsa-mir-1909, hsa-mir-1226,
hsa-mir-370, hsa-mir-7705, hsa-mir-548k, hsa-mir-4256, hsa-mir-10526, hsa-mir-6511b-1, hsa-mir-6893, hsa-mir-4680, hsa-mir-4531, hsa-mir-5697, hsa-mir-6124, hsa-mir-1268a, hsa-mir-6499, hsa-mir-92a-1, hsa-mir-6864, hsa-mir-6852, hsa-mir-876, hsa-mir-6826, hsa-mir-585, hsa-mir-4443, hsa-mir-4761, hsa-mir-3929, hsa-mir-567, hsa-mir-6756, hsa-mir-1915,
hsa-mir-7161, hsa-mir-26a-1, hsa-mir-6730, hsa-mir-6775, hsa-mir-6828, hsa-mir-6878, hsa-mir-3943, hsa-mir-6825, hsa-mir-760, hsa-mir-601, hsa-mir-5088, hsa-mir-619, hsa-mir-1233-2, hsa-mir-4434, hsa-mir-1181, hsa-mir-2116, hsa-mir-212, hsa-mir-5703, hsa-mir-6865, hsa-mir-3193, hsa-mir-3150a, hsa-mir-10400, hsa-mir-193a, hsa-mir-4688, hsa-mir-4296,
hsa-mir-4756, hsa-mir-615, hsa-mir-629, hsa-mir-646, hsa-mir-6803, hsa-mir-1278, hsa-mir-3185, hsa-mir-4512, hsa-mir-4492, hsa-mir-8072, hsa-mir-6793, hsa-mir-1322, hsa-mir-6877, hsa-mir-623, hsa-mir-145, hsa-mir-3131, hsa-mir-16-1, hsa-mir-10523, hsa-mir-1229, hsa-mir-5187, hsa-mir-130a, hsa-mir-592, hsa-mir-10392
